# CHEMBL216458

Organism: Homo sapiens
Source: DSigDB
Evidence: text mining of abstracts

Genes named with it (3):
- CHRNA7 (cholinergic receptor nicotinic alpha 7 subunit): PMID 20674564, 19680823, 20367431, 20537987, 20484535, 21664975
- ICAM1 (intercellular adhesion molecule 1): PMID 20079464, 20079464, 19955489, 23383451, 23383451
- TNF (tumor necrosis factor): PMID 20511332, 20592209, 20004742, 19955489, 23383451, 23383451
